# CTB-113P19.4

Organism: Homo sapiens
Source: miEAA, NPInter mature

microRNAs (6):
- hsa-miR-30e-3p
- hsa-miR-4458
- hsa-miR-196b-3p
- hsa-miR-30d-3p
- hsa-miR-30b-3p
- hsa-miR-4500
